Pathway: Etoposide Metabolism Pathway
Species: Rattus norvegicus
Database: PathWhiz, Enrichment Map gene sets
Identifier: PW000577
Note: members projected from human orthologs

Genes (15):
Ugt1a1, Erp29, Hspa5, Abcb1a, Abcc3, Pdia2, Pdia4, Pdia6, Ptgs1, Top2a, Sdf2l1, Dnajb11, Ptgs2, Cyp3a73, Hyou1
